# Norovirus Hu/Norwalk/10285/2010/VNM capsid protein VP1 (gene: VP1)

Organism: Homo sapiens
Source: Enrichr library Virus-Host PPI P-HIPSTer 2020
Set type: human proteins that interact, or are predicted to interact, with a virus or viral protein
Resource: http://phipster.org/

Genes (56):
AP2A1 APP ARHGEF4 ATM B2M BAG3 BRCA1 CD8A CDK2 CTNNB1 EGFR ELAVL1 ENO1 EP300 ERBB2 ERBB3 EZR FLNA FN1 GRB2 GRK2 HLA-A IGSF8 ITGA4 KIR3DS1
LGALS1 LILRB1 LILRB2 MSN NFKB1 NPM1 PFAS PIK3R1 PSMB6 RELA SFN SQSTM1 SRC STAT1 STAT3 SUMO1 SUMO2 TARS1 TERF1 TERF2 THBS1 TRIM21 UBC UBD VCAM1
YWHAB YWHAE YWHAG YWHAH YWHAQ YWHAZ
